GO term: rRNA (adenine-N6,N6-)-dimethyltransferase activity
Species: Candida tropicalis MYA-3404
Database: Gene Ontology annotations
Description: Catalysis of the dimethylation of two adjacent adenine residues in a rRNA, using S-adenosyl-L-methionine as a methyl donor.
Identifier: GO:0000179
Synonyms: 18S rRNA dimethylase activity; dimethyladenosine transferase activity; S-adenosylmethionine-6-N', N'-adenosyl(rRNA) dimethyltransferase activity
Parent terms: is a N-methyltransferase activity; is a rRNA (adenine) methyltransferase activity
Aspect: molecular function
Evidence codes: IEA electronic annotation

Genes annotated directly (2):
- CTRG_01418 (RNA polymerase specificity factor): enables, IEA
- DIM1 (putative dimethyladenosine transferase): enables, IEA
